Organism: Rattus norvegicus
Source: Gene Ontology annotations
Aspect: cellular component
Further genes annotated only to more specific terms: 382
Evidence codes: IBA biological aspect of ancestor; IDA direct assay; IEA electronic annotation; ISO sequence orthology; ISS sequence or structural similarity

Genes annotated directly (7):
- Aqp4 (aquaporin 4): located in, IDA PMID:9875338
- Cubn (cubilin): located in, IEA
- Dmtn (dematin actin binding protein): located in, IEA; ISO
- Entpd2 (ectonucleoside triphosphate diphosphohydrolase 2): located in, IDA PMID:12395323
- Fscn1 (fascin actin-bundling protein 1): is active in, IBA | located in, ISS; ISO
- Fscn3 (fascin actin-bundling protein 3): is active in, IBA
- Kirrel1 (kirre like nephrin family adhesion molecule 1): located in, IDA PMID:12646566

Genes annotated directly: located in, ISO (10):
Dlg1 Popdc1 Ndrg4 P2ry12 Mapre1 Ctnnb1 Rab35 Asap1 Apc Atp1b2

GO term: cell projection membrane
The portion of the plasma membrane surrounding a plasma membrane bounded cell surface projection.
Identifier: GO:0031253
Parent terms: is a plasma membrane region; part of plasma membrane bounded cell projection
Child terms with annotated genes: lamellipodium membrane (23); uropod membrane (2); pseudopodium membrane (1); brush border membrane (83); filopodium membrane (20); microvillus membrane (35); ruffle membrane (90); neuron projection membrane (86); muscle cell projection membrane (3); ciliary membrane (83)
